GO term: ubiquitin activating enzyme activity
Species: Homo sapiens
Database: Gene Ontology annotations
Description: Catalysis of the reaction: E1 + ubiquitin + ATP--> E1-ubiquitin + AMP + PPi, where the E1-ubiquitin linkage is a thioester bond between the C-terminal glycine of Ub and a sulfhydryl side group of an E1 cysteine residue. This is the first step in a cascade of reactions in which ubiquitin is ultimately added to a protein substrate.
Identifier: GO:0004839
Parent terms: is a ubiquitin-like modifier activating enzyme activity
Aspect: molecular function
Evidence codes: IBA biological aspect of ancestor; IDA direct assay; IEA electronic annotation; IMP mutant phenotype; TAS traceable author statement

Genes annotated directly (3):
- SAE1 (SUMO1 activating enzyme subunit 1): enables, TAS PMID:10187858
- UBA1 (ubiquitin like modifier activating enzyme 1): enables, IDA PMID:12629039; IDA PMID:21685362; IMP PMID:33108101; TAS; 2 more
- UBA6 (ubiquitin like modifier activating enzyme 6): enables, IEA; IBA
